Organism: Homo sapiens
Source: Enrichr library Enrichr Users Contributed Lists 2020
Set type: gene lists contributed by users
Resource: https://maayanlab.cloud/Enrichr

Genes (79):
HNF4A MYB RUNX1 MYOD1 TBP HIF1A SND1 TFAP2A EGR1 IKZF1 RORB RBPJ LEF1 EN1 STAT5B SMAD4 STAT3 RXRA ETV4 HMGA1 ESRRB RELA YY1 TBX5 POU2F1
SRF NFKB1 ARID3A SOX10 REL CACYBP TEAD2 FOS PDX1 SOX2 PRRX2 CREB1 SOX5 NRF1 IRF8 MYOG JUN ELF5 IRF2 RUNX2 NR5A1 PRDM1 STAT1 NR5A2 JUND
POU2F2 CPEB1 ETS1 SP1 NOBOX FOXA1 NR3C1 FOXA2 GATA1 ELK1 NKX2-5 SOX17 NKX3-2 NR2F1 NFYA KLF4 FOXF1 POU1F1 ESR2 USF1 SP3 PAX2 NFYB E2F1 SPI1
NFATC3 SREBF1 AHR TP53

Set: 05 miR-TF genage
